Gene list: atrasentan
Species: Homo sapiens
Database: Harmonizome dataset CTD Gene-Chemical Interactions
Link: http://ctdbase.org/detail.go?type=chem&acc=C098644
Set type: chemical
Association: gene-chemical associations by manual literature curation
Measurement: association by literature curation

Genes (12):
- GPX1 (glutathione peroxidase 1)
- EDN1 (endothelin 1)
- SOD1 (superoxide dismutase 1)
- NOS3 (nitric oxide synthase 3)
- BCL2 (BCL2 apoptosis regulator)
- SOD2 (superoxide dismutase 2)
- TP53 (tumor protein p53)
- MAPK3 (mitogen-activated protein kinase 3)
- PPP1R12A (protein phosphatase 1 regulatory subunit 12A)
- MAPK1 (mitogen-activated protein kinase 1)
- EDNRA (endothelin receptor type A)
- BAX (BCL2 associated X, apoptosis regulator)
